# Fanconi-like syndrome

Organism: Xenopus tropicalis
Source: Alliance of Genome Resources disease annotations
Evidence codes: IEA electronic annotation

A syndrome characterized by pancytopenia, immune deficiency and cutaneous malignancies.

Associated genes (2):
- slx1a (SLX1 homolog A, structure-specific endonuclease subunit): implicated via orthology, IEA based on Slx1b (Mmu)
- slx4 (SLX4 structure-specific endonuclease subunit): implicated via orthology, IEA based on Slx4 (Mmu)

Identifier: DOID:0090066
Parent terms: is a pancytopenia; is a primary immunodeficiency disease; is a Delayed Hypersensitivity; is a Skin Neoplasms
